Histone synthesis (Histone synth)
Therapeutic Target Database, discontinued target



Drugs by highest clinical status
Discontinued in Phase 2: L-4-OXALYSINE (modulator)
